acid pH resistance: increased
Candida albicans SC5314, Candida Genome Database phenotype annotations

The level of resistance to acidic pH.

Genes whose perturbation gives this phenotype (1):
- CRZ2 (Crz2p): overexpression, homozygous diploid, classical genetics PMID:29998470
